PDE6A (Homo sapiens): relations recorded in curated interaction databases

PDE6A interacts with CHERP (BioGRID) [PMID 22939629]; CLOCK (BioGRID) [PMID 33961781]; CUL4A (BioGRID) [PMID 32235678]; DPPA4 (BioGRID) [PMID 26687479]; E2F1 (BIND) [PMID 12808131]; NANOG (BioGRID) [PMID 26687479]; NR3C1 (BioGRID) [PMID 31182584]; PDE6B (HPRD) [PMID 10373499]; PDE6D (HPRD) [PMID 10373499]; POU5F1 (BioGRID) [PMID 26687479]; TEX101 (IntAct/BioGRID) [PMID 30097533].